TG(18:0/14:0/18:4(6Z,9Z,12Z,15Z))
Homo sapiens, Harmonizome dataset HMDB Metabolites of Enzymes

Link: http://www.hmdb.ca/metabolites/HMDB44689
Set type: metabolite
Association: protein-metabolite associations by manual literature curation
Measurement: association by literature curation

Genes (34):
- PLB1 (phospholipase B1)
- MGLL (monoglyceride lipase)
- PNLIP (pancreatic lipase)
- APOA5 (apolipoprotein A5)
- P4HB (prolyl 4-hydroxylase subunit beta)
- PNPLA4 (patatin like domain 4, phospholipase and triacylglycerol lipase)
- CETP (cholesteryl ester transfer protein)
- APOA4 (apolipoprotein A4)
- APOB (apolipoprotein B)
- CPT1A (carnitine palmitoyltransferase 1A)
- DGAT2 (diacylglycerol O-acyltransferase 2)
- LIPA (lipase A, lysosomal acid type)
- LIPG (lipase G, endothelial type)
- LIPC (lipase C, hepatic type)
- MOGAT1 (monoacylglycerol O-acyltransferase 1)
- APOA1 (apolipoprotein A1)
- APOE (apolipoprotein E)
- SLC27A1 (solute carrier family 27 member 1)
- LIPE (lipase E, hormone sensitive type)
- CEL (carboxyl ester lipase)
- LIPF (lipase F, gastric type)
- PNLIPRP1 (pancreatic lipase related protein 1)
- CPT1B (carnitine palmitoyltransferase 1B)
- PNPLA3 (patatin like domain 3, 1-acylglycerol-3-phosphate O-acyltransferase)
- CD36 (CD36 molecule (CD36 blood group))
- CES1 (carboxylesterase 1)
- PNLIPRP2 (pancreatic lipase related protein 2 (gene/pseudogene))
- MOGAT2 (monoacylglycerol O-acyltransferase 2)
- APOC3 (apolipoprotein C3)
- DGAT1 (diacylglycerol O-acyltransferase 1)
- CPT2 (carnitine palmitoyltransferase 2)
- LPL (lipoprotein lipase)
- MTTP (microsomal triglyceride transfer protein)
- MOGAT3 (monoacylglycerol O-acyltransferase 3)
